MBTPS1
Homo sapiens, miEAA, miRTarBase mature

microRNAs (3):
hsa-miR-193b-3p hsa-let-7c-5p hsa-miR-769-3p
